Decreased circulating ceruloplasmin concentration
Homo sapiens, Human Phenotype Ontology gene annotations

The concentration of ceruloplasmin in the blood circulation is below the lower limit of normal.

Identifier: HP:0010837
Synonyms: Decreased ceruloplasmin concentration; Decreased ceruloplasmin level; Decreased ceruloplasmin level in blood; Decreased serum ceruloplasmin; Decreased serum ceruloplasminA; Hypoceruloplasminaemia
Parent terms: is a Abnormal circulating ceruloplasmin concentration

Genes with this phenotype in their diseases (9):
- AP1B1 (adaptor related protein complex 1 subunit beta 1): MEDNIK syndrome (ORPHA:171851, frequent); ichthyosiform erythroderma, corneal involvement, and hearing loss (OMIM:242150, 3/3)
- AP1S1 (adaptor related protein complex 1 subunit sigma 1): MEDNIK syndrome (ORPHA:171851, frequent)
- ATP7A (ATPase copper transporting alpha): Menkes disease (OMIM:309400, 1/1); occipital horn syndrome (OMIM:304150, 4/5)
- ATP7B (ATPase copper transporting beta): Wilson disease (ORPHA:905, frequent); Wilson disease (OMIM:277900, 12/12)
- COG2 (component of oligomeric golgi complex 2): COG2-CDG (ORPHA:435934, frequent); congenital disorder of glycosylation, type IIq (OMIM:617395, 1/1)
- CP (ceruloplasmin): Aceruloplasminemia (ORPHA:48818, frequent)
- SLC33A1 (solute carrier family 33 member 1): Huppke-Brendel syndrome (OMIM:614482, 4/4)
- VMA12 (vacuolar ATPase assembly factor VMA12): TMEM199-CDG (OMIM:616829, 7/7)
- VMA22 (vacuolar ATPase assembly factor VMA22): CCDC115-CDG (OMIM:616828, 3/3)
